# RAI1

Organism: Homo sapiens
Source: Harmonizome dataset Pathway Commons Protein-Protein Interactions
Set type: interacting protein
Association: protein-protein associations from low-throughput or high-throughput protein-protein interaction data
Measurement: association by data aggregation

retinoic acid induced 1. This gene is located within the Smith-Magenis syndrome region on chromosome 17. It is highly similar to its mouse counterpart and is expressed at high levels mainly in neuronal tissues. The protein encoded by this gene includes a polymorphic polyglutamine tract in the N-terminal domain. Expression of the mouse counterpart in neurons is induced by retinoic acid. This gene is associated with both the severity of the phenotype and the response to medication in schizophrenic patients. [provided by RefSeq, Jul 2008] (NCBI Entrez Gene Database, 10743)

Genes (19):
HECW2, TESC, SUMO2, CDKN1A, GLI1, CASP2, UBC, ZNF496, MAPK8IP2, DDIT3, LZTR1, GSK3B, SIRT7, TTR, RPS6KA5, GADD45A, GATA1, MAML3, PIN1

Link: http://www.ncbi.nlm.nih.gov/gene/10743
